clear cell adenoma
Homo sapiens, Harmonizome dataset DISEASES Text-mining Gene-Disease Association Evidence Scores

An adenoma that is composed_of cells with a clear cytoplasm located_in ovary. (Human Disease Ontology, DOID_5390)

Set type: disease
Association: gene-disease associations from automated text-mining of biomedical literature
Measurement: association by text-mining

Genes (7):
- KITLG (KIT ligand)
- S100B (S100 calcium binding protein B)
- MUC2 (mucin 2, oligomeric mucus/gel-forming)
- MUC5B (mucin 5B, oligomeric mucus/gel-forming)
- PTHLH (parathyroid hormone like hormone)
- MEN1 (menin 1)
- TG (thyroglobulin)
